Gene list: GTEx Blood 20-29 vs 60-69
Species: Homo sapiens
Database: Enrichr library GTEx Aging Signatures 2021
Set type: genes differentially expressed between older and younger samples
Resource: https://gtexportal.org/

Up-regulated or higher (250):
RPL7AP42, ABCA13, FGG, HEATR9, CYP2B6, ADCYAP1, FMO3, PON1, IDO1, ATF3, SNAI1, LOC100507389, DEFA1, HSPA1B, APOC1P1, LTF, KIR2DL1, PKLR, SERPIND1, FOSB, RPS15AP30, H2AC9P, ADH1C, SNORD33, GNLY,
CD69, ALB, CYP4A11, PLAU, AREG, CYP2E1, SLC4A4, CYP3A4, NKG7, B3GAT1, KIR2DS4, CCL20, SLED1, TRH, CPN2, HMGCS2, BAG3, KLRC3, TNFSF9, A1CF, NR4A1, C9, B3GNT7, HBEGF, ALOX15,
RHOB, DGKK, ADH4, RPL7AP21, LINC00261, PYHIN1, HAO1, NR4A3, ALDOB, RN7SL566P, SERPINH1, EOMES, PTGS2, RHOXF1P1, GJB2, APOC2, KIR3DL1, VCAM1, KIR3DL2, GLYAT, HRG, LOC284191, BTBD17, SLC2A2, RN7SL798P,
ARL4C, CYP2C9, ANGPTL3, ULBP2, FABP1, APOC3, OLR1, COLGALT2, DDIT4, RPS14P1, FGL1, SMLR1, FTH1P22, GSTA2, RN7SL749P, C3P1, SAA4, CYP4A22, SULT2A1, LAG3, LRFN2, CCL4L2, APOH, SLC1A7, KIF19,
NR4A1AS, CXCL8, BAAT, IGSF21, FGFBP2, RNA5SP449, RGS1, H2BC18, H1-4, FGA, GZMB, DPRXP3, FBXW4P1, APCS, RN7SL472P, CLEC4F, ADH1A, GSTA1, PRSS23, ACSM2B, HILPDA, DUSP2, AKR1C4, UGT2B4, IFNG,
S1PR5, CXCL9, MT1H, SH2D2A, BNIP3P25, FCRL6, PLG, B3GAT1-DT, UGT2B10, PRSS57, TDO2, PRF1, LINGO2, MPO, GJB1, LGR6, CFHR2, HUS1B, SDS, AUTS2, ARHGAP8, PAH, CTSW, KIR2DL3, TKTL1,
ADGRG1, C8A, ACTRT3, TPSB2, DAO, FGB, H2BC10, KRT86, MYBL1, GC, SAA2, PRG2, TTR, NR4A2, IGF2, IL2RB, FIGN, AMBP, CCL3, SH2D1B, HABP2, PTGDS, EPX, ANKRD33, CIMAP2,
CPB2, CTSE, SYTL2, APOB, GVINP2, UICLM, DUSP4, GREM2, G0S2, RGS9, CCL4, CD160, SNORD14E, RN7SL263P, H1-5, CCL16, APOA2, HCAR2, RN7SL368P, LIM2, BHMT, APOC1, RPL7AP19, F9, TBX21,
GZMH, RTP5, JUN, LIF-AS2, TPSD1, OTC, AFM, DPYS, DUSP5, CD5L, GLYATL1, PRG3, HAO2, MAT1A, KLRC2, KIR3DX1, MMP23B, LIF, AHSG, TAT, NCAM1, ADH6, FASLG, SERPINA6, PPP2R2B,
RPS18P14, LOC102724428, CCL15, PLIN2, SLAMF9, AGXT, HDC, ZNF683, TGFBR3, G6PC1, AKR1D1, AVPI1, GCNT1P3, KNG1, CCL18, SNORD21, H1-3, DNAJB1, H2BC14, XCL1, H2BC26, TPSAB1, HAMP, LYPD2, DTHD1

Down-regulated or lower (250):
S100A8, PIK3CD-AS1, SERPINE3, NR2E1, AMPH, TMEM252, DGCR5, LOC101928053, FGF13, DSTNP3, TRIM71, MCEMP1, PAPLN, NOG, SHOX2, MGAM2, LCN8, SAMD15, PRRG4, LSMEM2, MTCO2P33, FABP6, TIPE3, IL1R1, CALB1,
CYP1B1, C1GALT1C1, ECHDC3, HECW2, PIERCE2, ADGB, AVIL, RMI1, SOFU1, MED31, ZDHHC19, ADGRG2, PTGES2-DT, GPR34, TULP1, IL1R2, SLC40A1, SLC5A9, DSC2, POU5F1, ANOS1, AP3B2, NKAPL, TRPV5, SMG8,
MACIR, CALCRL, NFAM1, LOC728506, SYCP2, PRPH2, LINC02288, TLR10, KLF14, ZNF516-DT, TDRD9, FRAT1, KIAA1614, LOC100996442, TAS2R4, ROM1, RLN3, ZNF425, KLHL14, MTATP6P26, LHX4, AICDA, ITGA7, CCDC121, TM4SF20,
LOC112268242, SGMS2, NHLH1, FLJ46284, PYGM, ACBD7, HAVCR1P1, PRL, XKR3, SHOC1, VASH2, NUDT16L2P, REG4, ANKRD2, OLAH, ZNF443, LOC100129734, SULT1B1, LINC01960, PGLYRP4, IFT70B, LINC00671, KCTD21, MIA, RN7SL363P,
ANO5, CARD6, FAM169BP, FBXO38-DT, TMEM119, RPSAP22, IFT70A, IMPG2, PCSK9, NDUFB8P2, LOC100128770, UPK3B, LINC01134, ST6GALNAC3, RPL23AP66, ALPK3, PTAFR, LOC100421273, SLC45A2, BASP1-AS1, TLR8-AS1, NRN1, NETO1, TLR5, KCNH7,
LOC105370969, PSMB3P1, LOC101929140, LOC102723701, CAPN13, INHBB, KCNMA1, RAPSN, IRF2BPL, RCVRN, NECAB1, LRRC4, LYSMD1, CYP26A1, DRAM1, TNFSF10, LRRK2, LOC105370941, FFAR3, FSTL4, LINC01993, SH2D4B, SSC4D, COX6B2, MAP10,
DNAI7, ISM2, LY96, TAS2R40, FZD9, PLSCR2, CEP19, NMNAT1, MED18, LINC01531, NLRC4, ROBO1, KL, TIPE2, NAT1, MANSC1, BBS10, MINDY4B, MYBPC3, CYP1B1-AS1, DNAJC27-AS1, NMRAL2P, MIR223HG, CRISPLD2, LINC01191,
LRRN3, SAP30L, SCAT8, MAK, PDLIM1P4, SDR42E1P5, CYB561D1, KRT23, LOC102723475, PHF24, LINC01963, ALPL, COL9A3, XKRX, LINC02860, NTSR1, P2RY13, HPN, KREMEN1, PLAC9, MAB21L3, ZNF667, KCNH3, STEAP4, BCDIN3D,
ADAMTS2, RAB36, ADAMTS3, TNFRSF17, CLEC4E, LINC01342, C9orf152, FAM90A1, MAFA-AS1, SCRT2, BNIP5, IHO1, MTCO3P43, MPZL1, FAM170B, CA12, ZNF547, DCAF4L1, AIM2, ASIC1, RPL7P18, SCN2B, NR5A1, ANKRD34B, CYP19A1,
OMG, DHRS9, ARMC12, KCNJ2, RPS23P10, CA4, CT75, KBTBD7, DNAJC3-DT, HHATL-AS1, ST3GAL6, ZBED8, TMEM169, ZNF285, LINC00622, DAAM2, CLRN1, LOC100130550, RPS2P37, HPGD, BCDIN3D-AS1, KCNS1, ZSWIM3, ZNF396, ARMH2
